Hlf
Mus musculus, miEAA, miRTarBase mature

microRNAs (5):
- mmu-miR-181a-5p
- mmu-miR-19b-3p
- mmu-miR-223-3p
- mmu-miR-301b-3p
- mmu-miR-325-3p
